NONHSAG011559
Homo sapiens, miEAA, NPInter mature

microRNAs (4):
hsa-miR-6088, hsa-miR-143-3p, hsa-miR-4770, hsa-miR-22-3p
